# somite 10

Organism: Mus musculus
Source: Alliance of Genome Resources curated wild-type expression
Aspect: anatomical structure

Genes expressed here (8):
- Hoxb4 (homeobox B4): (TS17, immunohistochemistry) PMID:12736215; (TS17, RNA in situ) PMID:12736215
- Hoxb8 (homeobox B8): (TS13, RNA in situ) PMID:7915198; (TS15, RNA in situ) PMID:11311170; 2 more
- Myf5 (myogenic factor 5): (TS15, immunohistochemistry) PMID:7929574
- Myf6 (myogenic factor 6): (TS15, immunohistochemistry) PMID:7929574
- Myod1 (myogenic differentiation 1): (TS15, immunohistochemistry) PMID:7929574
- Nav2 (neuron navigator 2): (TS15, RNA in situ) PMID:15158073
- Pax1 (paired box 1): (TS15, RNA in situ) PMID:7915533
- Prtg (protogenin): (TS13, RNA in situ) PMID:16881056

Further genes annotated to more specific terms (1):
Myog

Identifier: EMAPA:16314
Parent terms: is a trunk somite; part of trunk paraxial mesenchyme
Child terms with annotated genes: somite 10 dermomyotome (2); somite 10 sclerotome (1)
